Organism: Homo sapiens
Source: Human Phenotype Ontology gene annotations

Genes with this phenotype in their diseases (2):
- ANTXR1 (ANTXR cell adhesion molecule 1): GAPO syndrome (ORPHA:2067, very frequent)
- APC (APC regulator of Wnt signaling pathway): 5q22 microdeletion syndrome (ORPHA:261584, frequent)

Phenotype: Early balding
Loss of scalp hair at an earlier than normal age.
Identifier: HP:0002234
Parent terms: is a Acquired abnormal hair pattern
